Gene set: BL969 (TRPM2)
Species: Homo sapiens
Database: Harmonizome dataset NURSA Protein Complexes
Set type: protein complex
Association: protein-protein complex associations by identification of protein in complex recovered using IP-MS
Measurement: protein complex by immuno-precipitation followed by mass spectrometry

Genes (59):
ACTG2 CBR1 CCT4 CLTC COPA COPB2 CPS1 DARS1 DCD DCTPP1 DDB1 DDX39A DLGAP4 DSG1 DSP EEF1A1 EPRS1 FASN GCN1 GET4 GSTM3 HECTD1 HNRNPU HSP90AB1 HSPA1A
HSPA5 HSPA6 HSPA8 HSPB1 HUWE1 IARS1 JUP KARS1 LARS1 MARCKS MARS1 NHP2 NOP10 PJA2 PRR11 QARS RARS1 RBBP7 RPS3 SLC3A2 TANC2 TENT2 TUBA1C TUBA3E TUBA4A
TUBB TUBB2A TUBB4B TYMS UBC UBQLN1 UBR1 UBR4 ZEB1
